Organism: Mus musculus
Source: miEAA, GO Annotations indirect mature

microRNAs (1):
mmu-miR-19b-3p

microRNA set: regulation of protein localization to chromatin (GO:1905634)
